GOBP_DNA_DAMAGE_TOLERANCE
Homo sapiens, MSigDB 2026.2.Hs, GO biological process

DNA damage tolerance

Exact source: GO:0006301

Members (37):
POLD1 USP1 FAAP20 UBE2N RCHY1 PCLAF PARP10 SPRTN MAD2L2 POLI ZBTB1 POLH CTBP1-DT USP10 UBE2V1 WDR33 PCNA VCP POLE2 MSH2 POLDIP2 AKTIP UBE2B BRCA1 REV1
POLK REV3L RAD18 DTL POLQ POLD3 PRIMPOL USP43 UBE2A UBE2V2 POLD2 POLN
